# decreased protein localization to mitotic spindle pole body

Organism: Schizosaccharomyces pombe
Source: PomBase single-locus phenotype annotations

A cell phenotype observed in the vegetative growth phase of the life cycle in which the localization of a protein to the mitotic spindle pole body is decreased.

Genes whose perturbation gives this phenotype (22):
- ark1 (aurora kinase): ark1-as3 (amino_acid_mutation, Not assayed or wild type, microscopy) PMID:21965528
- csi1 (protein Csi1): csi1delta (deletion, microscopy) PMID:37970674
- kms2 (protein Kms2): kms2+ (wild_type, Knockdown, microscopy) PMID:24963130
- byr4 (two-component GAP Byr4): byr4+ (wild_type, Overexpression, microscopy) PMID:10799520
- cdc11 (SIN component scaffold protein cdc11): cdc11-123 (amino_acid_mutation, Not assayed or wild type, microscopy) PMID:16085489; cdc11-123 (amino_acid_mutation, Not assayed or wild type, microscopy) PMID:10799520; cdc11-123 (amino_acid_mutation, Not assayed or wild type, microscopy) PMID:10837231; 2 more
- sid4 (SIN component scaffold protein Sid4): sid4-SA1 (amino_acid_mutation, Not assayed or wild type, microscopy) PMID:16085489; sid4-SA1 (amino_acid_mutation, Not assayed or wild type, microscopy) PMID:12479804; sid4-SA1 (amino_acid_mutation, Not assayed or wild type, microscopy) PMID:10459013; 1 more
- alp16 (gamma tubulin complex GCP6 subunit Alp16): alp16delta (deletion, microscopy) PMID:27053664
- pcp1 (gamma tubulin complex linker, pericentrin/kendrin Pcp1): pcp1-18 (amino_acid_mutation, Not assayed or wild type, cell growth assay) PMID:19942852
- bgs1 (primary septum and spore wall linear 1,3-beta-glucan synthase catalytic subunit Bgs1): cps1-191 (unknown, Not assayed or wild type, microscopy) PMID:11448769
- alp7 (kinetochore-associated protein Alp7): alp7-20 (amino_acid_mutation, Not assayed or wild type, microscopy) PMID:29021344; alp7-13 (amino_acid_mutation, Not assayed or wild type, microscopy) PMID:29021344
- dic1 (meiotic dynein intermediate chain Dic1): dic1delta (deletion, microscopy) PMID:20298435
- cut12 (protein Cut12): cut12.s11 (amino_acid_mutation, Not assayed or wild type, microscopy) PMID:23333317
- spg1 (GTPase Spg1): spg1+ (wild_type, Knockdown, microscopy) PMID:10799520
- dma1 (mitotic spindle checkpoint ubiquitin ligase Dma1): dma1deltaRF (partial_amino_acid_deletion, Not assayed or wild type, microscopy) PMID:12479804; dma1-L241A,V245A (amino_acid_mutation, Not assayed or wild type, microscopy) PMID:22669973; dma1-F206A (amino_acid_mutation, Not assayed or wild type, microscopy) PMID:22669973
- dhc1 (dynein heavy chain, minus-end directed microtubule motor Dhc1): dhc1delta (deletion, microscopy) PMID:20298435
- alp4 (gamma tubulin complex GCP2 subunit Alp4): alp4-C(566-784) (partial_amino_acid_deletion, Overexpression, microscopy) PMID:16611237
- mad2 (mitotic spindle checkpoint protein Mad2): mad2+ (wild_type, Overexpression, microscopy) PMID:12186944
- cdc2 (cyclin-dependent protein kinase Cdk1/Cdc2): cdc2-as (amino_acid_mutation, Not assayed or wild type, microscopy) PMID:18303049
- cdc7 (serine/threonine protein kinase SIN pathway Cdc7): cdc7-i10 (partial_amino_acid_deletion, Not assayed or wild type, microscopy) PMID:16096637; cdc7-24 (unknown, Not assayed or wild type, microscopy) PMID:16096637; cdc7-24 (unknown, Not assayed or wild type, microscopy) PMID:10459013; 1 more
- ppc89 (protein Ppc89): ppc89-3 (amino_acid_mutation, Not assayed or wild type, microscopy) PMID:39471327; ppc89-4 (amino_acid_mutation, Not assayed or wild type, microscopy) PMID:39471327
- sad1 (protein Sad1): sad1.1 (amino_acid_mutation, Not assayed or wild type, microscopy) PMID:23166349
- dli1 (meiotic dynein intermediate light chain Dli1/Dil1): dli1delta (deletion, microscopy) PMID:20298435; dli1-FARA (amino_acid_mutation, Not assayed or wild type, microscopy) PMID:20298435

Further genes annotated to more specific terms (11):
- mad1 (mitotic spindle checkpoint protein Mad1)
- cut11 (spindle pole body docking protein Cut11)
- mob1 (Sid2-Mob1 kinase complex regulatory subunit Mob1)
- did4 (ESCRT-III subunit protein DID4)
- vps24 (ESCRT-III subunit protein VPS24)
- mzt1 (putative mitotic spindle organizing protein Mzt1)
- alp6 (gamma tubulin complex GCP3 subunit Alp6)
- dnt1 (nucleolar protein Dnt1)
- etd1 (Spg1-binding protein Etd1)
- cid12 (poly(A) polymerase Cid12)
- plo1 (Polo kinase Plo1)

Identifier: FYPO:0000940
Synonyms: decreased protein localisation to mitotic spindle pole body; decreased protein localization to mitotic SPB; decreased protein localization to spindle pole body during vegetative growth; reduced protein localization to mitotic spindle pole body
Parent terms: is a abnormal protein localization to mitotic spindle pole body; is a decreased protein localization to spindle pole body
Child terms with annotated genes: decreased protein localization to mitotic spindle pole body during interphase (5); decreased protein localization to mitotic spindle pole body during mitosis (13)
